SNAI3 (snail family transcriptional repressor 3)
Homo sapiens, ChEA3 tissue library, breast

Content: genes co-expressed with the factor in samples of this tissue

Co-expressed genes (300):
RNASE2, GPR84, RP11-272L13.4, OSM, MTND3P12, TREM1, RP11-925D8.3, AC006946.12, FCN1, AIF1, MTCO3P23, MPEG1, FPR1, CTSS, KCTD9P1, CEACAM4, SELL, MTND5P32, CTD-2370N5.3, LILRB2, CD1D, ACP3, P2RY13, RP11-668G10.2, GLT1D1,
FGR, SLA, RP1-229K20.5, C19orf38, LAPTM5, SIRPB1, RETN, RRN3P2, EVI2B, CLEC4D, NLRP3, BCL2A1, CFP, S100A12, LMO2, NCF1C, RP1-229K20.9, C5AR1, LYZ, RP11-330C7.3, RP11-571F15.2, RPL23AP1, DOK3, RPS26P21, TLR8,
RNF113A, THEMIS2, SASH3, ADGRG3, LRRC37A15P, STX11, LCP2, SLED1, RP1-229K20.8, PHOSPHO1, LILRB3, PROK2, TYROBP, TREML5P, TOR2A, RNASE6, LRRC25, PRMT2IP, LILRA1, PILRA, LIPN, FCHO1, IL1RN, RP11-254B13.4, RASSF2,
AC008984.7, ITGB2, IRAK3, HCAR3, IGLV3-31, RGS19, CDKN2D, MXD1, CYBB, TMEM81, UNC119, HMGB1P23, CH17-53B9.4, ITM2BP1, ATP5PDP4, RP11-392O18.2, AQP9, PIM2, VNN2, HRH2, OR52L2P, ABC7-481722F1.1, EIF4EP1, RBMS1P1, MYO1G,
FRAT1, SLC2A6, IL10RA, LGALS2, PEX12, IL17RA, FAM209B, CXCR4, RP11-753B7.2, CTD-2564P9.3, LRWD1, RP11-8H2.1, PSMD8P1, TMEM143, RPL7P32, SIGLEC14, DPP3P1, FAM209A, WHRN, LRRK2, SMARCE1P2, EIF1P5, RP11-631M6.3, APOBEC3A, GCNT7,
KCTD5, CSK, MAGEA7P, HNRNPA1P66, CD37, CTD-2381F24.1, PIK3IP1, AC006509.4, CD300LF, AC087163.3, SDCBPP1, P2RX5, IQCF6, RP11-537I16.2, PGBDF, CCL3L3, SIDT1, C1orf162, ADA2, CTD-2224J9.7, KRTAP5-2, RP3-468B3.4, SKOR1, DAZAP2, CLEC4A,
CLEC6A, RP11-195F19.5, LCP1, RP11-702H23.2, RP11-145A3.4, HMGA1P7, PDCL2P2, SAMSN1, S1PR3, RP11-615J4.4, RP11-364B14.3, GAPDHP49, ARF4P3, IGHV3-57, RP11-726G23.11, LY86, AC006499.4, RP11-599B13.6, ECEL1P1, CCL4, OR2T1, RP11-586K12.5, RP11-272J7.6, IGKV1OR2-3, RP11-373E16.1,
TUBBP8, SNAI1P1, FAM78A, IFIT1P1, CSH1, OR51A9P, RP4-775D17.1, PGLYRP1, CTD-3051L14.13, AVP, HMHB1, RP4-659I19.1, FAM166AP9, RP11-485B17.9, RPL12P30, RP11-282M16.1, RP3-358H7.1, CSH2, CYTIP, AC019178.2, RABAC1, NCF1B, OR51A6P, RP11-745K9.2, CRYGC,
TRAV22, KRT18P29, APOL5, NANOS2, RP11-17G11.1, AC006499.5, CTD-2183H9.7, AC092570.3, CTB-60E11.12, ZYG11AP1, OR51C4P, BPIFC, OSCAR, AC018880.1, SERPINA9, RP11-944L7.6, SELPLG, TGFBR3L, CCND2P1, TNF, DASS-312M4.10, AQP7P3, RP11-1315F8.2, SERPINA13P, RP11-811O14.1,
RP11-231P20.6, CEP295NL, RPL35P9, MAGEB3, KRT18P15, FRAT2, HAUS1P3, CELP, CTC-463N11.1, NFAM1, OR4K4P, ZBTB49, IL1R2, TMEFF2, ATG101, MTND1P20, C16orf54, DEFA8P, RP11-157E21.2, THAP2, ZNF169, PHB1P5, CDX1, RANP7, WFDC5,
RP11-192I24.1, FAM231C, MTCO2P31, RP11-561B11.1, RP11-244F12.1, STK31, CCDC42, IKZF1, FLT3, AC096775.2, MMP21, CT47A1, LL22NC03-123E1.5, CTD-2299I21.1, RP13-565O16.2, RP11-420K14.3, AC009948.7, RP3-431A14.4, RP11-757G14.3, OR4F21, RNF166, IFI30, DRD5P1, RP11-63P12.2, CPA1,
OR10P1, SRGN, CD53, RPS20P31, RP11-323K10.1, USP3, BCRP1, DNAJC19P5, RP11-598D12.4, RP11-72M10.5, HHEX, RP11-374I15.1, NAA16, RP11-14J7.7, RP11-343H5.4, AC009303.3, FLVCR2, RP3-340B19.5, SIGLEC22P, PRPF38AP2, FRMD8P1, FAM166AP2, LAIR2, TRBV4-2, SLC7A7
